Relations of Homo sapiens DNAH9 in curated interaction databases, through Pathway Commons

DNAH9 interacts with BCL6 (IntAct/BioGRID) [PMID 16147992]; BRCA2 (BioGRID) [PMID 27433848]; DCAF15 (BioGRID) [PMID 31452512]; ECT2 (BioGRID) [PMID 31586073]; KIF14 (BioGRID) [PMID 31586073]; NUDCD2 (BioGRID) [PMID 32665550]; NUP43 (BioGRID) [PMID 26912792]; PRKN (BioGRID) [PMID 35256949]; RAMAC (BioGRID) [PMID 26344197]; SRPK2 (BioGRID) [PMID 26167880]; ZMYND8 (BioGRID) [PMID 25593309].